Organism: Homo sapiens
Source: Rat Genome Database disease ontology annotations
Evidence codes: IAGP association of genotype and phenotype; ISS sequence or structural similarity

Genes annotated directly (2):
- SASH1 (SAM and SH3 domain containing 1): IAGP from ClinVar PMID:25741868
- SCN8A (sodium voltage-gated channel alpha subunit 8): IAGP from ClinVar; IAGP from OMIM; IAGP from ClinVar PMID:12374766; 23 more

Disease: developmental and epileptic encephalopathy 13
A developmental and epileptic encephalopathy characterized by onset of intractable seizures in the first year of life with impaired development or developmental regression after seizure onset that has material basis in heterozygous mutation in the SCN8A gene on chromosome 12q13.
Identifier: DOID:0080445
Synonyms: DEE13; early infantile epileptic encephalopathy 13; EIEE13
Parent terms: is a early infantile epileptic encephalopathy; is a autosomal dominant disease; is a developmental and epileptic encephalopathy
